Disease: 17,20-Lyase Deficiency, Isolated
Species: Homo sapiens
Database: Rat Genome Database disease ontology annotations
Description: This disease involves decreased or absent activity of the enzyme 17-alpha-hydroxylase/17,20 lyase due to loss-of-function mutation(s) in the CYP17A1 gene. The clinical manifestations of the deficiency are dependent on whether one or both activities of the enzyme are affected, and may include hypertension due to reduced 17-hydroxylase activity and incomplete genital masculinization in 46,XY infants due to reduced 17,20 lyase activity.
Identifier: DOID:9000172
Synonyms: CYP17A1-RELATED CONDITION
Parent terms: is a Congenital Adrenal Hyperplasia, Type 5
Evidence codes: IAGP association of genotype and phenotype

Genes annotated directly (1):
- CYP17A1 (cytochrome P450 family 17 subfamily A member 1): IAGP from ClinVar; IAGP from ClinVar PMID:10720067; IAGP from ClinVar PMID:11243732; 8 more
